Gene set: PMC10741975__F7
Species: Homo sapiens
Database: Harmonizome dataset PFOCR Pathway Figure Associations 2024
Description: Chemokine signaling pathway and PI3K-Akt signaling pathway influenced by esaxerenone (Pathway Figure Optical Character Recognition, )
Study: PMC10741975
Link: https://pfocr.wikipathways.org/figures/PMC10741975__F7.html
Set type: pathway
Association: protein-pathway associations extracted from figures in published literature
Measurement: association by literature curation

Genes (12):
CCR2, CCR3, CDK2, CDKN1A, CDKN1B, EGF, EGFR, IL6, IL6R, JAK3, PIK3CD, SRC
